Organism: Mus musculus
Source: miEAA, NPInter precursor

microRNAs (2):
- mmu-mir-27b
- mmu-mir-27a

microRNA set: NONMMUG015539
